# GCAAAUG

Organism: Arabidopsis thaliana
Source: miEAA, miRBase Seed family mature

microRNAs (1):
- ath-miR2112-5p
